Organism: Homo sapiens
Source: TFLink, small- and large-scale evidence

Targets (2949):
AAAS AAMDC AAMP AARS2 AARSD1 ABCA3 ABCB9 ABCC12 ABCD1 ABCD4 ABHD14A-ACY1 ABHD2 ABLIM1 ABLIM2 ACAA1 ACAD10 ACAD9 ACADSB ACKR2 ACO2 ACOT11 ACOT8 ACOX1 ACOX3 ACP2
ACP3 ACTN1 ACTR10 ACTR1A ACTR3 ACTR3C ACTR8 ACVR1C ADAM17 ADAMTS4 ADAP2 ADAT2 ADAT3 ADCY9 ADH1A ADH5 ADHFE1 ADK ADNP ADO ADORA2A ADPRM ADRM1 ADSS2 AFF4
AGAP1 AGL AGMO AGO3 AHCTF1 AHCYL1 AHCYL2 AIDA AIFM2 AIG1 AK4 AKAP3 AKAP8 AKAP9 AKIRIN1 AKT2 ALAS1 ALDH3A2 ALDH4A1 ALG1 ALG10 ALG14 ALG3 ALG5 ALG8
ALKBH1 ALKBH3 ALKBH5 ALKBH6 ALKBH8 ALOXE3 ALPI ALS2 ALS2CL AMACR AMBRA1 AMD1 AMDHD1 AMN1 AMOTL2 ANAPC4 ANAPC5 ANGEL2 ANKFY1 ANKHD1 ANKHD1-EIF4EBP3 ANKRD1 ANKRD10 ANKRD13A ANKRD13C
ANKRD13C-DT ANKRD13D ANKRD16 ANKRD23 ANKRD26 ANKRD31 ANKRD39 ANKRD40 ANKRD40CL ANKRD42 ANKRD46 ANKS1A ANKS3 ANKZF1 ANO8 ANP32A ANP32B ANP32E ANTXR2 ANXA1 ANXA11 ANXA13 AP2A1 AP3M1 AP4B1
AP4M1 AP5Z1 APBA3 APCDD1 APEH API5 APIP APLF APOBEC1 APOLD1 APOO APPBP2 APRT APTX AQP6 AQR AR ARAP1 ARCN1 ARF1 ARF3 ARF6 ARFGAP1 ARFGEF2 ARFRP1
ARHGAP21 ARHGAP24 ARHGAP26 ARHGAP31 ARHGDIA ARHGEF12 ARHGEF19 ARHGEF2 ARHGEF28 ARHGEF37 ARHGEF40 ARID1A ARID2 ARID3A ARID4B ARIH2 ARL1 ARL14EP ARL16 ARL2 ARL2-SNX15 ARL5B ARL6IP1 ARL6IP4 ARL6IP5
ARMC1 ARMC10 ARMC2 ARMC6 ARMH1 ARMH3 ARMH4 ARNT ARPC2 ARPC4 ARPC4-TTLL3 ARPC5 ARPC5L ARRB2 ARRDC2 ARSA ASB10 ASB7 ASCL2 ASCL5 ASF1B ASS1 ASXL1 ATAD1 ATE1
ATF2 ATF6 ATF7 ATF7-NPFF ATG4B ATG4D ATG5 ATG9A ATP11B ATP13A1 ATP13A4 ATP1B1 ATP5F1B ATP5MC1 ATP5ME ATP5MF-PTCD1 ATP5MK ATP5PB ATP6V0C ATP6V0D1 ATP6V1A ATP6V1B2 ATP8A1 ATP8B1 ATPAF2
ATPSCKMT ATR ATRIP ATRN ATRX ATXN1 ATXN3 AURKA AUTS2 AXIN2 B3GALNT2 B3GALT6 B3GNT4 B4GALT7 B9D2 BAD BAG5 BAHCC1 BAK1 BAMBI BANP BARHL1 BAX BBIP1 BBS1
BBS9 BCDIN3D BCHE BCL11B BCL2L15 BCL3 BCL9 BCL9L BDKRB2 BECN1 BEST1 BFSP1 BHLHA9 BHLHE40 BICDL1 BIRC5 BIRC6 BKGD BLM BLOC1S3 BLOC1S5 BLOC1S5-TXNDC5 BLTP2 BLZF1 BMS1
BNIP1 BOD1 BOLA1 BOLA3 BORA BORCS5 BORCS7 BORCS7-ASMT BORCS8 BPTF BRAP BRAT1 BRD3OS BRI3 BROX BRWD3 BSCL2 BST2 BTBD10 BTBD2 BTBD8 BTC BTNL3 BUD13 C10orf90
C11orf24 C11orf68 C11orf98 C12orf43 C17orf100 C18orf32 C18orf54 C19orf38 C19orf44 C1orf159 C1orf174 C1orf21 C1orf210 C1orf232 C1orf56 C1QC C21orf91 C2CD2L C2CD5 C2orf76 C3orf22 C3orf38 C5orf34 C6orf120 C6orf132
C6orf52 C6orf62 C6orf89 C8G C8orf76 C8orf82 C9orf152 CA9 CAB39 CAB39L CACNA1A CACNA1D CACNB2 CALM1 CALM2 CALM3 CALML4 CALR3 CAMK2N1 CAMKK1 CAMKMT CAMLG CAMSAP1 CAMSAP2 CAND1
CANX CAPRIN2 CAPZA1 CAPZA2 CARD10 CARD19 CARD8 CARF CARHSP1 CASKIN2 CASS4 CASZ1 CATSPER1 CATSPERD CATSPERG CBL CBLC CBLN3 CBR4 CBX1 CBX5 CBY1 CC2D1A CC2D1B CCAR2
CCDC107 CCDC117 CCDC121 CCDC124 CCDC126 CCDC138 CCDC148 CCDC159 CCDC167 CCDC174 CCDC175 CCDC186 CCDC24 CCDC38 CCDC40 CCDC57 CCDC59 CCDC6 CCDC61 CCDC71 CCDC78 CCDC86 CCDC92 CCDC97 CCDC9B
CCNB1 CCND1 CCND3 CCNI2 CCNK CCNL2 CCRL2 CCT5 CCT6A CCT8 CD24 CD2AP CD2BP2 CD44 CD70 CD72 CDC16 CDC23 CDC25B CDC42 CDC45 CDC5L CDC73 CDCA4 CDCA7
CDCA8 CDH1 CDHR3 CDK12 CDK13 CDK5R1 CDK5RAP1 CDK5RAP2 CDK5RAP3 CDKL3 CDKL4 CDKN2AIP CDKN2C CDS2 CDX1 CEACAM16 CEBPZ CELF1 CEMIP CEMP1 CENPB CENPBD1P CENPI CENPK CENPS
CENPT CENPU CEP104 CEP112 CEP131 CEP135 CEP192 CEP350 CEP43 CEP68 CEP85 CEP95 CER1 CETN3 CFAP20 CFAP52 CFAP70 CFAP99 CGGBP1 CHAC1 CHAF1A CHCHD5 CHD1L CHD2 CHGA
CHKA CHMP4B CHPF CHPF2 CHRNE CHSY1 CHTOP CHURC1 CHURC1-FNTB CIAO2A CIAPIN1 CIC CILK1 CILP2 CIPC CIRBP CISH CITED2 CKAP2L CKAP5 CKS1B CKS2 CLASP1 CLASP2 CLCF1
CLCN2 CLCN5 CLDN2 CLDN3 CLDN6 CLDND1 CLK1 CLN3 CLPB CLPP CLSTN1 CMSS1 CNBD1 CNBD2 CNGA4 CNN2 CNNM3 CNOT10 CNOT11 CNOT6 CNP CNPY3 CNPY4 CNTD1 CNTROB
COA3 COA5 COA8 COASY COG2 COG3 COG8 COIL COL16A1 COL4A2 COMMD1 COMMD10 COMMD2 COMTD1 COPB2 COPG1 COPS2 COPS7B COQ3 COQ4 COQ9 COX11 COX14 COX15 COX16
COX19 COX20 COX7B COX7C CPAP CPEB2 CPEB3 CPEB4 CPLX2 CPNE1 CPOX CPPED1 CPSF1 CPSF4 CRADD CRAT CRBN CREBBP CREBL2 CREBRF CRELD1 CRLF3 CRTC1 CRTC2 CRYBG1
CRYBG2 CSGALNACT2 CSKMT CSNK1A1 CSNK2A1 CSPP1 CSRNP2 CST5 CSTPP1 CTC1 CTCF CTDNEP1 CTDSP2 CTIF CTNNBIP1 CTNND2 CTSC CTU1 CUEDC2 CUL3 CUX1 CWC27 CXCL2 CXorf38 CXXC1
CYB561A3 CYB561D1 CYB561D2 CYB5D1 CYB5D2 CYB5R4 CYC1 CYLD CYP24A1 CYP3A4 CYP4F3 CYP4V2 CYREN CYSRT1 CYTH1 CYTH2 CYTH3 CYTIP DARS1 DARS2 DAZAP1 DBF4 DBI DBP DBR1
DCAF16 DCAF7 DCAF8 DCBLD2 DCLK1 DCLRE1B DCP1A DCPH1 DCTD DCTN4 DCTN5 DCTN6 DCUN1D4 DDA1 DDHD2 DDI2 DDIT3 DDIT4 DDX11 DDX18 DDX50 DDX54 DDX55 DDX6 DECR1
DEDD DEDD2 DELE1 DENND4C DENR DESI1 DFFB DGCR8 DGKD DGKE DGLUCY DHFR DHPS DHRS12 DHRS3 DHX29 DHX37 DHX8 DHX9 DIAPH1 DIAPH2 DIDO1 DIMT1 DIP2B DISP2
DKK1 DLAT DLG2 DLG4 DLST DMAP1 DMWD DMXL2 DNAAF10 DNAAF11 DNAAF5 DNAAF8 DNAJA1 DNAJB11 DNAJB2 DNAJC21 DNAJC24 DNAJC25 DNAJC25-GNG10 DNAJC27 DNAJC30 DNASE1 DNLZ DNM1L DNM2
DNPEP DNPH1 DOCK6 DOCK7 DOK7 DOP1A DPH1 DPP10 DPP8 DPY19L3 DPY19L4 DPY30 DPYSL4 DR1 DRAP1 DRC3 DRC4 DRC9 DSG2 DSTN DSTYK DTWD1 DTYMK DUSP10 DUSP12
DUSP23 DUSP4 DUSP6 DUT DYDC1 DYNC1I2 DYNC2I1 DYNC2I2 DYNLL1 DYNLRB1 DZIP3 E2F3 E2F6 E2F8 E4F1 EAF1 EBPL ECSIT ECT2 EDC4 EDEM2 EDN1 EEA1 EEF1AKMT4-ECE2 EEF1E1
EEF1E1-BLOC1S5 EEF1G EEFSEC EEIG1 EFCAB11 EFNA1 EFNA4 EFNB2 EGR1 EHBP1L1 EHD1 EHMT1 EIF1 EIF1AD EIF1B EIF2A EIF2AK3 EIF2B1 EIF2B2 EIF2B3 EIF2B4 EIF2D EIF3A EIF3D EIF3K
EIF4A2 EIF4A3 EIF5 EIF5A2 EIF5B EIPR1 ELAC2 ELAVL1 ELF1 ELF2 ELK4 ELN ELOB ELOVL1 ELP2 EMC6 EMC7 EME2 EMG1 EN1 ENGASE ENO3 ENPP3 ENTPD2 EP400P1
EPB41L4B EPHB4 EPRS1 EPS8L2 EPS8L3 ERAL1 ERCC1 ERCC4 ERCC6L2 ERG28 ERH ERLIN2 ERP29 ERRFI1 ESAM ESCO1 ESRP1 ESRRA ESYT1 ESYT3 ETFA ETFB ETV4 ETV5 ETV6
EVI5L EXD1 EXD2 EXD3 EXOC2 EXOC8 EXOSC2 EXOSC4 EXOSC8 EXOSC9 F10 F8 FADS2 FAF1 FAF2 FAM111B FAM117B FAM120AOS FAM131A FAM135A FAM13A FAM162A FAM168A FAM174C FAM193A
FAM193B FAM222A FAM227A FAM227B FAM228B FAM3C FAM43A FAM47E FAM53B FAM81A FAM91A1 FANCA FANCC FANCE FANCM FASTK FAT1 FBF1 FBH1 FBL FBRS FBXL17 FBXL18 FBXL19 FBXL3
FBXL5 FBXL9P FBXO11 FBXO15 FBXO16 FBXO27 FBXO28 FBXO31 FBXO33 FBXO34 FBXO38 FBXO42 FBXO45 FBXO48 FBXW2 FBXW5 FCHSD1 FCHSD2 FECH FEM1A FEM1B FEN1 FERMT1 FGD4 FGF18
FGF20 FGFBP3 FHDC1 FKBP10 FKBP14 FKBP15 FKBP3 FKBP4 FKBP9 FKRP FLYWCH1 FMO5 FMR1 FNDC3A FNDC8 FNIP1 FNIP2 FOSB FOXA3 FOXN3 FOXO3 FOXP2 FOXQ1 FPR1 FRA10AC1
FRAT1 FRMD5 FRMD8 FRS3 FSAF1 FSIP1 FST FTH1 FTL FUCA2 FUNDC2 FUT2 FUT7 FUZ FYRD1 FZD7 G3BP2 GADD45GIP1 GAL3ST2 GALE GALNS GALNT10 GALNT4 GALNT7 GALT
GANC GAPDH GARNL3 GAS2L1 GATAD1 GATAD2A GATAD2B GATB GATC GCDH GCN1 GDAP1 GDPD1 GDPD3 GEMIN5 GEMIN6 GEMIN7 GET4 GGH GHITM GID8 GIN1 GINS1 GINS4 GIT2
GJC2 GLCE GLE1 GLI1 GLI2 GLMN GLO1 GMDS GMEB2 GMPPA GNA11 GNAI2 GNB1 GNL3L GNPAT GOLGA2 GOLGA3 GOLGA8B GOLGB1 GOLPH3 GOLT1A GOPC GOT1 GPALPP1 GPATCH11
GPATCH3 GPBP1 GPBP1L1 GPR108 GPR137 GPR137B GPR158 GPR180 GPR21 GPR3 GPR35 GPR39 GPX2 GRAMD2A GRAMD4 GRB7 GREB1 GRHPR GRK3 GRK4 GRSF1 GRWD1 GSK3A GSK3B GSPT1
GSR GSTCD GSTK1 GSTP1 GTF2H3 GTF2I GTF2IRD1 GTF3C1 GTF3C4 GTPBP2 GTPBP3 GTPBP4 GTPBP8 GTSE1 GUCA2A GUCD1 GUCY2C GUK1 GVQW3 H1-0 H1-4 H2AC11 H2AC20 H2AC6 H2AZ2
H2BC12 H2BC21 H2BC5 H3C1 H4C1 HACD2 HACL1 HAGH HAL HAPSTR1 HASPIN HAUS3 HAUS8 HBP1 HCFC1 HCFC1R1 HDDC3 HDGF HEATR5A HEATR5B HECA HECTD4 HELQ HERC1 HERPUD1
HES1 HEXIM1 HIBADH HIKESHI HILPDA HINT3 HIVEP1 HMBOX1 HMG20B HMGA1 HMGB1 HMGXB4 HMMR HMOX1 HNF1A HNF4A HNRNPA0 HNRNPA1 HNRNPA3 HNRNPF HNRNPH3 HNRNPK HNRNPLL HNRNPR HNRNPU
HNRNPUL2 HNRNPUL2-BSCL2 HOXA3 HOXA4 HOXB4 HPF1 HPS4 HPS5 HPSE HRCT1 HRH1 HROB HS2ST1 HSBP1 HSCB HSD11B1L HSD17B12 HSF1 HSF2BP HSPA13 HSPA14 HSPA4 HSPB6 HSPB9 HSPE1
HSPE1-MOB4 HSPG2 HTD2 HTR5A HUS1 IARS1 IBTK ICA1L ICAM1 ID1 ID2 IDE IDH1 IDH2 IDH3B IDUA IER2 IER5 IFT140 IFT27 IFT52 IFT56 IGHMBP2 IGLV9-49 IKBIP
IKBKB IKZF4 IKZF5 IL17RA IL17RD IL17RE IL32 IL4I1 IL5 IL6ST ILF3 ILK IMP4 INF2 ING2 ING3 ING5 INO80B INO80C INO80D INPPL1 INSIG1 INSR INTS11 INTS4
INTS9 IPO11 IPO7 IPO8 IPPK IQCN IRAK4 IREB2 IRF2 IRF2BP2 IRF2BPL IRGQ ISCU ITFG2 ITGA2 ITGA3 ITGA6 ITGA7 ITGB5 ITPR2 ITPRIP IVNS1ABP IZUMO1R JADE1 JAGN1
JARID2 JDP2 JKAMP JMJD4 JMJD8 JPT2 JSRP1 JUN JUNB KANSL2 KAT14 KAT2A KAT6A KAT7 KATNB1 KATNIP KAZALD1 KBTBD4 KBTBD6 KCNH8 KCNJ5 KCNK1 KCNN1 KCNQ4 KCTD10
KCTD21 KCTD5 KDF1 KDM1A KDM1B KDM3B KDM4A KDM4B KDM5B KDM8 KHDC4 KHDRBS3 KHK KHSRP KIAA1143 KIF11 KIF15 KIF22 KIF2A KIF3B KIT KLF6 KLHDC10 KLHL20 KLHL26
KLHL36 KLK1 KLK10 KLK15 KLRG1 KMT2A KMT2B KMT2D KMT2E KMT5A KMT5C KNL1 KNSTRN KNTC1 KPNA3 KRABD2 KRABD5 KRAS KRR1 KRT19 KRT75 KRTDAP KSR2 KYAT1 KYNU
LACTB LAMC2 LAMP1 LAMTOR2 LARGE2 LARP1B LARP7 LBX2 LCN12 LCORL LDAH LEMD2 LETM1 LGALS3 LGR5 LHX4 LIG3 LIG4 LIN37 LIN7C LINC03040 LLGL2 LLPH LMF2 LMLN
LNPEP LNX2 LOC112694756 LONP2 LONRF3 LPAR6 LPCAT1 LRATD2 LRCH4 LRFN4 LRIG2 LRMDA LRP10 LRP11 LRP2BP LRP3 LRP6 LRR1 LRRC1 LRRC10B LRRC19 LRRC23 LRRC24 LRRC27 LRRC28
LRRC31 LRRC41 LRRC45 LRRC46 LRRC47 LRRC58 LRRC59 LRRC8A LRSAM1 LSG1 LSM1 LSM11 LSR LTAP1 LTO1 LUC7L2 LUC7L3 LURAP1L LYAR LYPD5 LYRM4 LZIC MAB21L4 MACC1 MACROD1
MACROH2A1 MAD2L1BP MADCAM1 MADD MAF1 MAFG MAK16 MALRD1 MAMDC4 MAML1 MAML3 MAN2A1 MAN2C1 MAP2K1 MAP2K2 MAP2K7 MAP3K1 MAP3K12 MAP4K1 MAP4K3 MAPK14 MAPK8IP2 MAPK8IP3 MAPKAPK3 MARCHF5
MARCHF6 MARCHF7 MARCKS MARK4 MARS1 MARS2 MASTL MATR3 MAU2 MAZ MBD5 MBD6 MBNL3 MCFD2 MCM3AP MCM8 MCMBP MCRIP1 MCUR1 MDH2 MDN1 MEAF6 MED1 MED16 MED18
MED22 MED23 MED25 MED27 MEF2B MEF2D MELTF METTL18 METTL21A METTL23 METTL25 METTL2B METTL3 MFN2 MFSD2A MFSD6L MGME1 MGRN1 MGST2 MIB2 MICALL2 MICOS10 MICOS10-NBL1 MIDN MIGA1
MIIP MINDY2 MINPP1 MIPEP MIR1915HG MIS18A MISO1 MISP MITD1 MIX23 MKKS MKRN2 MLEC MLF1 MMP14 MMP15 MMP24OS MMP7 MMRN2 MMS22L MNT MNX1 MOB4 MOGS MORC2
MORC3 MORF4L1 MORN4 MPC1 MPDU1 MPND MRFAP1L1 MRM3 MROH1 MRPL10 MRPL12 MRPL15 MRPL16 MRPL17 MRPL20 MRPL21 MRPL30 MRPL39 MRPL44 MRPL46 MRPL47 MRPL50 MRPL52 MRPL54 MRPL57
MRPL9 MRPS11 MRPS12 MRPS14 MRPS15 MRPS18C MRPS23 MRPS25 MRPS28 MRPS31 MRPS34 MRPS35 MRPS7 MSANTD4 MSL1 MSMO1 MSN MST1R MTARC1 MTCH1 MTERF4 MTF2 MTG1 MTG2 MTHFD2
MTHFS MTM1 MTMR12 MTMR4 MTOR MTSS2 MTTP MTX1 MTX3 MUC5AC MUC5B MUL1 MVB12A MYADM MYC MYCBP2 MYCN MYD88 MYDGF MYEF2 MYH9 MYL11 MYL12B MYLIP MYO1E
MYO9A MYO9B MYPOP MYSM1 MZT1 MZT2B N4BP2L2 NAA15 NAA30 NAA35 NAA38 NAA50 NAALADL2 NABP1 NAGA NAGLU NAGS NALF1 NAMPT NANP NAPA NATD1 NAV2 NBAS NCAPG
NCAPG2 NCAPH NCAPH2 NCBP2 NCBP2AS2 NCBP3 NCDN NCK1 NCOA2 NCOA3 NCOA4 NCOA5 NCOA7 NDEL1 NDRG3 NDST2 NDUFA10 NDUFA11 NDUFA2 NDUFA7 NDUFA9 NDUFAB1 NDUFAF4 NDUFAF7 NDUFAF8
NDUFB5 NDUFB8 NDUFS8 NDUFV3 NECTIN2 NECTIN4 NEDD8 NEDD8-MDP1 NEK11 NEK4 NELFCD NEURL4 NF1 NFE2 NFE2L1 NFIX NFKB2 NFXL1 NFYC NHERF4 NHLRC3 NICN1 NIF3L1 NIPA2 NIPAL3
NKAIN4 NKD1 NKPD1 NLE1 NLGN2 NLK NME1 NME2 NME3 NMNAT1 NMT1 NOB1 NOC3L NOC4L NOCT NODAL NOL10 NOL11 NOL9 NOLC1 NOP14 NOP53 NOP56 NOTCH1 NOX1
NOXA1 NPDC1 NPW NR0B2 NR1H2 NR2E3 NR2F1 NR2F6 NRBF2 NRBP1 NRCAM NSMF NSUN6 NT5DC1 NT5DC2 NUBP2 NUCB2 NUDCD2 NUDT18 NUDT2 NUDT5 NUDT8 NUDT9 NUFIP1 NUMA1
NUP153 NUP50 NUS1 NUTF2 NXN NXPE2 NXPE4 OAF OAZ1 ODAD3 ODR4 OGA OGDH OGFOD1 OGFOD3 OGT OIP5 OPA1 ORC1 ORC6 ORMDL3 OSBPL11 OSBPL1A OSGEP OTUD3
OTUD5 OTUD7B OXLD1 OXSR1 P4HA1 P4HTM PABPC4 PABPN1 PAFAH1B2 PAFAH2 PAGR1 PAIP2B PAK1IP1 PALB2 PALD1 PANK3 PANX1 PAOX PARD3 PARD3B PARK7 PARP2 PARP4 PASK PATJ
PAWR PAXIP1 PCBP1 PCBP2 PCBP4 PCCB PCGF6 PCIF1 PCK1 PCK2 PCLAF PCM1 PCMTD1 PCNA PCNP PCNX3 PCNX4 PCYOX1L PDAP1 PDCD10 PDCD11 PDCD5 PDCD6 PDCL3 PDE11A
PDE6D PDGFA PDHX PDIA4 PDIK1L PDLIM7 PDSS2 PDZK1IP1 PEBP1 PELP1 PET117 PEX1 PEX10 PEX11B PEX13 PEX3 PEX39 PFKFB2 PGAP4 PGBD4 PHB2 PHF11 PHF12 PHF13 PHF21A
PHF5A PHF7 PHGR1 PHKG2 PHLPP1 PHOSPHO1 PIAS4 PIGBOS1 PIGC PIGL PIGO PIGY PIH1D1 PIK3C2A PIK3C3 PIKFYVE PIM1 PIM2 PIN1 PIPOX PITPNM1 PJA2 PJVK PKM PKP2
PLA2G15 PLA2G2A PLA2G2E PLAA PLAAT2 PLAGL1 PLD1 PLD6 PLEK2 PLEKHA6 PLEKHF2 PLEKHG3 PLEKHG6 PLEKHH1 PLEKHM2 PLEKHM3 PLEKHO2 PLIN1 PLK3 PLPBP PLS1 PLXNB1 PLXNB2 PMEL PMM2
PMPCB PMVK PNISR PNKD PNN PNO1 PNPLA6 PNPLA7 POC1B POC1B-GALNT4 POGK POGLUT1 POLA2 POLB POLD1 POLD3 POLDIP2 POLDIP3 POLE POLE3 POLG POLG2 POLL POLN POLR1D
POLR2B POLR3A POLR3E POLRMT POMT1 POP1 POR PPARD PPCDC PPFIBP2 PPHLN1 PPIB PPID PPIL4 PPIP5K2 PPM1D PPP1R12C PPP1R13L PPP1R21 PPP1R8 PPP2CA PPP2R1A PPP2R2A PPP2R2D PPP2R5A
PPP2R5C PPP3CA PPP3CB PPP4R3A PPP4R3B PPP6R1 PPT1 PPWD1 PQBP1 PRADC1 PRCC PRDM2 PRDM4 PRDX1 PRDX2 PRDX3 PREB PRELID2 PREPL PRH1 PRICKLE1 PRICKLE4 PRKAB2 PRKAR1B PRKCSH
PRKDC PROKR1 PROSER1 PROSER3 PRPF18 PRPF19 PRPF38A PRPF38B PRPF39 PRPF6 PRR11 PRR14 PRR14L PRR15L PRR19 PRR4 PRR7 PRSS22 PRSS23 PSAT1 PSCA PSG1 PSMA1 PSMB5 PSMB6
PSMC3IP PSMC4 PSMC5 PSMD1 PSMD12 PSMD3 PSMD5 PSMD7 PSMD8 PSMD9 PSME3IP1 PSMG2 PSPH PTAR1 PTBP1 PTCD1 PTDSS2 PTEN PTGER4 PTGR2 PTGR3 PTGS2 PTHLH PTK6 PTPA
PTPN12 PTPN18 PTPN23 PTPRE PTPRG PTRHD1 PURB PUS7L PWP1 PWWP2A PXMP2 PXN PYGM PYURF PYY QRICH1 QSOX2 QTRT1 R3HDM2 RAB1A RAB1B RAB21 RAB25 RAB27A RAB2B
RAB30 RAB34 RAB3D RAB5B RAB5C RAB6A RAB7A RAB8A RABGAP1 RABGEF1 RABGGTA RAD23B RAD54L2 RAF1 RAG1 RALA RALGAPB RANBP3 RAP1GDS1 RAP2B RAPGEF6 RASAL2 RASD1 RB1 RBBP4
RBBP8NL RBL1 RBM12 RBM15 RBM17 RBM28 RBM39 RBM4 RBM43 RBM48 RBM5 RBM8A RBMX RBSN RC3H2 RCAN1 RCE1 RCL1 RCOR1 RDH14 RDH5 RELA RELL2 REPIN1 RER1
RESF1 REST RETNLB REV1 REXO4 RFC5 RFFL RFT1 RFXANK RGL1 RGS5 RHEBL1 RHOT1 RHOV RIC8B RIDA RIF1 RIN2 RIPK4 RIPPLY1 RIT1 RITA1 RMI1 RMND1 RMND5B
RNASEH1 RNASEH2A RNF114 RNF115 RNF122 RNF138 RNF144B RNF145 RNF167 RNF185 RNF186 RNF187 RNF20 RNF208 RNF227 RNF26 RNF31 RNF34 RNF41 RNF43 RNF8 RNGTT RNPS1 RO60 RORC
RP9 RPAIN RPAP2 RPAP3 RPF2 RPGRIP1L RPL10A RPL12 RPL13 RPL13A RPL17 RPL17-C18orf32 RPL23 RPL23A RPL26L1 RPL27 RPL27A RPL29 RPL35 RPL37 RPL7A RPL8 RPP14 RPP30 RPRD1B
RPS11 RPS12 RPS13 RPS15 RPS15A RPS19 RPS19BP1 RPS21 RPS27 RPS28 RPS3 RPS6KB2 RPS7 RPUSD4 RRAS RRM1 RRM2 RRP12 RRP8 RRS1 RSPH3 RSRP1 RTCA RTCB RTEL1-TNFRSF6B
S100A11 S100A3 S100A4 SAC3D1 SACK1E SAE1 SAFB SAMD10 SAMD13 SAMD4B SAMM50 SAP18 SAPCD2 SAR1A SART1 SART3 SASS6 SAT1 SATB2 SAXO6 SCAF1 SCAF8 SCAMP4 SCAMP5 SCARB2
SCD SCGB2B2 SCML1 SCN5A SCRN3 SCYL3 SDAD1 SDC1 SDE2 SDF4 SEC11C SEC13 SEC14L1 SEC16A SEC23IP SEC24C SECTM1 SEL1L SELENOK SELENOO SEMA6A SENP3 SENP3-EIF4A1 SEPHS1 SEPSECS
SEPTIN11 SEPTIN7 SEPTIN8 SERF2 SERP1 SERPINB1 SERPINI1 SESN2 SETD3 SETD5 SETDB2 SF3A2 SF3B6 SFR1 SFSWAP SFXN3 SGK2 SGSM2 SH2B3 SH2D4B SH3BGR SH3BGRL2 SH3GL1 SH3TC2 SHC2
SHLD1 SHOC2 SHPRH SIGIRR SIGMAR1 SIL1 SIM2 SIPA1L1 SIRT1 SIX5 SKA2 SKA3 SKI SKIDA1 SLAIN2 SLBP SLC15A4 SLC16A13 SLC17A5 SLC17A7 SLC19A2 SLC1A5 SLC20A1 SLC20A2 SLC22A15
SLC23A3 SLC24A1 SLC25A11 SLC25A17 SLC25A25 SLC25A28 SLC25A29 SLC25A34 SLC25A4 SLC25A42 SLC25A51 SLC26A6 SLC27A4 SLC2A13 SLC30A1 SLC31A1 SLC33A1 SLC33A2 SLC35D1 SLC35D2 SLC35F3 SLC35F5 SLC35G6 SLC38A1 SLC38A2
SLC38A8 SLC39A6 SLC3A2 SLC41A2 SLC43A1 SLC5A1 SLC60A2 SLC68A1 SLC71A1 SLC75A1 SLC7A11 SLC7A6 SLC7A7 SLC9A1 SLC9A6 SLC9A8 SLCO3A1 SLIRP SLMAP SLURP2 SLX4 SLX4IP SMAD5 SMAD6 SMAD7
SMARCA5 SMARCC2 SMARCD2 SMC3 SMCO4 SMCR8 SMG5 SMG6 SMIM12 SMIM15 SMIM33 SMIM8 SMPD2 SMPD3 SNAI3 SNAP23 SNAP29 SNAP47 SNAPC4 SND1 SNRNP70 SNRPA1 SNRPB SNRPB2 SNRPC
SNRPD1 SNRPD3 SNX11 SNX17 SNX18 SNX19 SNX21 SNX3 SNX8 SOCS1 SOD1 SON SORL1 SOS1 SOX14 SOX6 SP1 SP2 SP4 SP5 SP8 SP9 SPAG7 SPAG8 SPAST
SPECC1L SPG11 SPHK2 SPIRE2 SPON1 SPPL2A SPRED1 SPRED2 SPRTN SPRY2 SPRYD4 SPRYD7 SRC SRCAP SREBF2 SREK1IP1 SRF SRFBP1 SRP68 SRPK1 SRRD SRRM1 SRRM2 SRRM3 SRRM5
SRRT SRSF1 SRSF2 SRSF3 SRSF4 SRSF6 SRSF9 SSR2 SSTR5 ST20 ST7 STAB1 STAG1 STAM STAM2 STAP2 STARD4 STARD5 STARD6 STARD7 STAU1 STK17A STK32C STK4 STK40
STMN3 STON2 STRADA STRIP1 STRN STT3B STX10 STX12 STX16 STX16-NPEPL1 STX19 STXBP4 STYXL1 SUCLG2 SUFU SUGP1 SUGP2 SULF2 SUMF1 SUPT4H1 SUPT6H SYCE3 SYMPK SYNE4 SYNGR4
SYS1-DBNDD2 SYT7 SYTL5 SYVN1 SZRD1 TAB1 TACC1 TACR2 TAF11 TAF12 TAF15 TAF3 TAF4 TAF5L TAF8 TAL1 TAOK1 TAOK2 TAOK3 TAS1R1 TAS2R14 TBC1D10A TBC1D10B TBC1D14 TBC1D15
TBC1D16 TBC1D17 TBC1D8 TBCCD1 TBCD TBCE TBL3 TBX22 TBX3 TBXT TCERG1 TCF12 TCF3 TCF7 TCF7L2 TCIM TCP11L1 TCTA TCTN1 TDP1 TDRD7 TEC TEF TEKT3 TEP1
TEPSIN TEX12 TEX2 TEX38 TFAP2A TFAP4 TFDP1 TFDP2 TGFBR2 TGIF2 TGIF2-RAB5IF THAP1 THAP11 THAP12 THAP4 THBS4 THEM6 THOC1 THOC6 THRAP3 THRSP THSD8 TICRR TIGD2 TIMCC
TIMM10 TIMM13 TIMM17B TIMM21 TIMM29 TIMM9 TINF2 TIPIN TIPRL TIRAP TJP2 TJP3 TK2 TKFC TLCD3B TLE3 TLE6 TM4SF5 TM9SF1 TM9SF3 TM9SF4 TMA7 TMBIM4 TMC8 TMCO4
TMCO6 TMED1 TMED10 TMED2 TMED7 TMEM106C TMEM115 TMEM116 TMEM125 TMEM127 TMEM128 TMEM131 TMEM135 TMEM14A TMEM160 TMEM167A TMEM177 TMEM179B TMEM18 TMEM183A TMEM184C TMEM185B TMEM186 TMEM187 TMEM198
TMEM205 TMEM208 TMEM209 TMEM210 TMEM222 TMEM242 TMEM245 TMEM248 TMEM250 TMEM256 TMEM256-PLSCR3 TMEM259 TMEM38A TMEM39A TMEM41A TMEM41B TMEM43 TMEM53 TMEM65 TMEM69 TMEM79 TMEM80 TMEM82 TMIE TMOD3
TMPRSS4 TMTC2 TNFAIP3 TNFAIP6 TNFRSF10A TNFRSF10B TNFRSF10D TNFRSF19 TNFRSF1B TNFRSF21 TNIP1 TNNC2 TNRC6B TNS3 TNS4 TOB2 TOLLIP TOM1L2 TOMM20 TOMM40 TOMM40L TOMM6 TOP1 TOP3A TOP3B
TOPORS TOR1A TOR4A TP53 TP53BP2 TP53RK TPD52L2 TPGS1 TPMT TPR TPRG1L TRABD TRABD2A TRAF4 TRAF6 TRAF7 TRAK1 TRAK2 TRAM2 TRAPPC1 TRAPPC12 TRERF1 TRIAP1 TRIB1 TRIM11
TRIM33 TRIM41 TRIM46 TRIM52 TRIM65 TRIM8 TRIO TRIP10 TRIP4 TRIP6 TRMT1 TRMT112 TRMT13 TRMT1L TRMT61B TRNAU1AP TRPC4AP TRUB1 TSC22D2 TSEN15 TSEN54 TSHZ1 TSKS TSLIG1 TSLIG3B
TSLIG3C TSNAXIP1 TSPAN12 TSPAN15 TSPAN17 TSR2 TSSC4 TSSK6 TTC1 TTC12 TTC14 TTC16 TTC17 TTC21B TTC23 TTC31 TTC38 TTC4 TTC6 TTC7A TTC9C TTI1 TTLL1 TTLL12 TTPAL
TUBA1A TUBA4A TUBGCP5 TUFT1 TULP4 TWSG1 TXNDC11 TXNIP TXNL4A TYK2 TYSND1 TYW2 TYW3 UACA UBA6 UBALD1 UBALD2 UBAP1 UBC UBE2D3 UBE2F UBE2F-SCLY UBE2G1 UBE2J1 UBE2J2
UBE2L6 UBE2R2 UBE2V1 UBE2Z UBE3D UBL7 UBQLN4 UBR1 UBR3 UBXN10 UBXN4 UBXN6 UCKL1 UFD1 UGCG UHRF2 UMODL1 UNC13B UNC13D UNC50 UNG UPF2 UPF3A UQCC4 UQCRB
UQCRH UQCRQ URM1 USE1 USF1 USF2 USO1 USP1 USP14 USP15 USP2 USP21 USP28 USP3 USP31 USP34 USP35 USP37 USP38 USP42 USP53 USP54 USPL1 UST UTP3
UVRAG UXT VAC14 VASP VAV1 VDAC3 VDR VEGFA VGLL4 VIL1 VILL VIM VIRMA VMA12 VMA22 VMAC VPS13B VPS13C VPS13D VPS16 VPS28 VPS35 VPS37B VPS37C VPS4A
VPS4B VPS72 VPS9D1 VRTN VSIG2 VSNL1 VTA1 VWA1 VWA2 WARS1 WBP1L WDFY1 WDR1 WDR25 WDR27 WDR31 WDR37 WDR4 WDR43 WDR53 WDR54 WDR6 WDR62 WDR73 WDR76
WDR77 WDR89 WDR90 WEE1 WFS1 WNK1 WNK4 WNT3 WNT6 WRAP53 WRNIP1 WSB1 WSB2 WWOX WWP1 XPC XPO1 XPO4 XPO5 XPO6 XPR1 XRCC3 XRCC6 XTBD1 XXYLT1
YAF2 YAP1 YARS2 YBEY YBX2 YIPF2 YIPF4 YJU2 YLPM1 YOD1 YRDC YTHDF3 YWHAB YWHAG YWHAQ ZBED11 ZBED3 ZBED6 ZBTB16 ZBTB2 ZBTB20 ZBTB21 ZBTB34 ZBTB38 ZBTB4
ZBTB40 ZBTB49 ZBTB7B ZC3H10 ZC3H11A ZC3H12A ZC3H13 ZC3H6 ZC3HC1 ZCCHC14 ZCCHC4 ZDHHC12 ZDHHC14 ZDHHC5 ZFAND3 ZFAND4 ZFAND5 ZFP1 ZFP36 ZFP36L2 ZFP62 ZFPL1 ZFPM2 ZFYVE16 ZFYVE28
ZHX1-C8orf76 ZIC2 ZKSCAN1 ZMIZ1 ZMYM5 ZMYND8 ZNF101 ZNF106 ZNF14 ZNF142 ZNF148 ZNF165 ZNF175 ZNF18 ZNF180 ZNF181 ZNF184 ZNF189 ZNF19 ZNF230 ZNF233 ZNF235 ZNF25 ZNF282 ZNF287
ZNF30 ZNF300 ZNF302 ZNF317 ZNF321P ZNF324B ZNF335 ZNF343 ZNF347 ZNF350 ZNF354A ZNF354B ZNF398 ZNF408 ZNF425 ZNF441 ZNF443 ZNF449 ZNF45 ZNF461 ZNF484 ZNF491 ZNF497 ZNF501 ZNF502
ZNF503 ZNF510 ZNF511-PRAP1 ZNF514 ZNF524 ZNF526 ZNF527 ZNF562 ZNF563 ZNF564 ZNF566 ZNF575 ZNF576 ZNF584 ZNF585A ZNF585B ZNF593 ZNF609 ZNF611 ZNF613 ZNF614 ZNF615 ZNF621 ZNF628 ZNF629
ZNF639 ZNF644 ZNF649 ZNF654 ZNF664 ZNF670 ZNF670-ZNF695 ZNF692 ZNF7 ZNF703 ZNF706 ZNF708 ZNF709 ZNF714 ZNF740 ZNF746 ZNF749 ZNF75D ZNF763 ZNF764 ZNF768 ZNF77 ZNF774 ZNF775 ZNF787
ZNF79 ZNF81 ZNF837 ZNF839 ZNF843 ZNF860 ZNF862 ZNHIT1 ZNHIT2 ZNHIT6 ZNRF1 ZNRF2 ZNRF3 ZPR1 ZSCAN20 ZSCAN22 ZSCAN29 ZSWIM3 ZSWIM6 ZW10 ZWILCH ZYX ZZEF1 ZZZ3

Transcription factor: CTNNB1 (catenin beta 1)
